SWA2
Saccharomyces cerevisiae, Enrichr library PPI Hub Proteins

Set type: proteins that physically interact with the named protein or belong to its complex
Resource: http://amp.pharm.mssm.edu/X2K

Genes (284):
UTP5, TOM71, CNA1, SAT4, CTR9, ALD4, GSY1, PRD1, RSC8, SEN54, DOS2, ECM5, PRT1, NUP188, MRPL51, RCO1, NAP1, MVP1, BIR1, RPN8, RPN1, TRZ1, MRC1, IPI1, SLX5,
MSC2, RAD1, BRE1, CSR2, TYW1, TFC1, TMA64, TUF1, LHP1, TPD3, TRK1, APD1, FYV10, COS9, AYR1, SOV1, AMN1, YKU70, SSE1, COP1, BUD2, RRP45, MLP2, ADY3, ILS1,
UTP18, CIK1, FZO1, SEH1, YPT6, PRP8, OXP1, RTS3, QRI7, HRD3, HSP82, UBP15, FBP26, IMG2, MCM22, BRE5, RPP1, SUP35, SMC1, OTU2, YSC83, GAT3, IMH1, FES1, BUD22,
WRS1, RPL7A, SPO22, RKM2, RPL43A, URB2, SSB1, GIP3, NOC2, SAC3, PAH1, MET10, LIP2, GLK1, UTP9, SSA1, RPL4B, UTP8, UTP4, MSS116, ATP2, MET22, YKE2, UME6, CKA2,
GTO3, REF2, ESA1, TFA1, VID28, UTP10, ENT3, CDC39, MRPS28, ECM16, HGH1, SPP1, NEW1, HAT1, SPS1, RDI1, JHD2, LYS21, MCM3, ATP12, USO1, IDP3, POP1, TFB3, SKM1,
LYS20, PSY2, SMC6, SNQ2, SAP185, SPC105, RIC1, PHD1, GIM3, LEU1, BOL2, CWC21, MLP1, NDC80, URA5, CEX1, RPS18A, ELC1, CDC25, COY1, GCN20, MGM1, TOP1, CIN8, YET1,
GDE1, PUP1, CTF4, ARG8, GRR1, GPI13, TRS120, STO1, RAD53, DPH1, LIF1, ATG11, ULP1, RNH203, PFK26, SKI3, ZDS1, NCE102, PTC2, TAE1, INP2, UTP21, SWI4, RPN5, DUO1,
HRB1, HTZ1, STI1, UTP14, BUD4, TOR2, BRR2, UBP2, BDP1, BFA1, INO80, RAD23, TIF1, PHO81, RPN6, NAN1, EAF6, ARI1, NMD2, RIF2, ESC8, LEU9, RRN6, SSA2, GCN1,
ISW2, REG1, YAE1, CYS3, RPL4A, CWH41, PAC10, HCM1, SEM1, TAO3, PMD1, INP54, BDF1, CDC73, CBR1, PHS1, SHQ1, POL2, TRS130, SNP1, MED4, ESF2, DPL1, SRN2, UBP6,
SEN1, ROT2, THO2, IRE1, YTA7, DPS1, UBP11, DNF3, BIT2, DOP1, IOC4, YAT2, GPA2, EAF1, CDC31, UTP13, HOT1, YSH1, MEC1, SKG3, ATP10, NOB1, CYT2, RPL24B, NRG2,
WTM1, AAP1, RRP5, RGD2, BEM2, MRPL11, RAD34, RPS6A, ATG17, LTE1, CHC1, SPT16, PEX14, RPL1A, MIG1, MSH1, LSM3, SAM35, VMA1, PRP38, CAJ1, IES1, CYS4, CKA1, RPO21,
IKI3, RRP8, URA2, MIS1, UBA1, SKT5, PPR1, ADH7, RAD28
